# primary hypoalphalipoproteinemia 1

Organism: Rattus norvegicus
Source: Alliance of Genome Resources disease annotations
Evidence codes: IEA electronic annotation

A hypolipoproteinemia that is characterized by low levels of high-density lipoprotein in the blood and that has material basis in heterozygous mutation in the ABC1 gene on chromosome 9q31, which is also the site of mutations causing Tangier disease.

Associated genes (1):
- Abca1 (ATP binding cassette subfamily A member 1): implicated via orthology, IEA based on ABCA1 (Hsa)

Identifier: DOID:0080957
Synonyms: familial HDL deficiency; familial HDL lipoprotein deficiency disease; familial high density lipoprotein deficiency; familial high density lipoprotein deficiency disease; HDL deficiency, type 2; low serum HDL cholesterol
Parent terms: is a Hypoalphalipoproteinemias
